# myosin filament

Organism: Dictyostelium discoideum
Source: Gene Ontology annotations
Aspect: cellular component
Evidence codes: IBA biological aspect of ancestor; IDA direct assay

A supramolecular fiber containing myosin heavy chains, plus associated light chains and other proteins, in which the myosin heavy chains are arranged into a filament.

Genes annotated directly (1):
- mhcA (myosin II heavy chain): is active in, IDA PMID:4278009; IBA

Identifier: GO:0032982
Parent terms: is a supramolecular fiber
